microRNA set: fibroblast migration (GO:0010761)
Species: Rattus norvegicus
Database: miEAA, GO Annotations indirect mature

microRNAs (4):
- rno-miR-124-3p
- rno-miR-29a-3p
- rno-miR-29b-3p
- rno-miR-9a-5p
